MAFG (MAF bZIP transcription factor G)
Homo sapiens, ChIP-Atlas target genes

Method: ChIP-seq peaks within 1 kb of the transcription start site, averaged over public experiments; at most 1,000 genes are listed

Genes ranked by mean peak score (1000):
SULT1A4, SULT1A3, ZNF3, UNKL, IFRD1, LBR, NQO1, MAFG, GCLM, NFIA, MAP1LC3B2, LOXL3, DOK1, AFF1, SELENOP, LOC388282, RESF1, ABCB6, ARRDC3, MKLN1, SPTA1, TXNRD1, OR8G2P, TMEM37, ATG2B,
GPR146, KAZN, MDC1, PGCKA1, CREBZF, NDUFAB1, BEND7, PRDX1, PRR5, MCMBP, TTR, SLC7A11, IL4I1, PCNP, BRD2, TXN, CAPN2, RABL3, NDUFAF4, KLHL32, GRB10, TMEM243, SULT1A1, STYK1, TRIM16L,
KATNAL1, AHCYL1, GDI2, IKBKG, NUMBL, RNF5, AGPAT1, SLC7A8, SLC16A6, PCYOX1L, ARSG, BACH1, PIR, ST3GAL5, LRRC58, SLTM, AMBP, VPS37A, CNOT7, HAO2, RXRA, MRO, FECH, RYR1, SSX1,
SQSTM1, PSMC5, FTSJ3, H4C8, NPAS4, SNX24, UBE2L6, SLC1A5, PARP1, HTATIP2, SLC9C2, ME1, SECTM1, SCAND1, OR4K17, MAPK1, GHITM, SLC26A1, ADRM1, PHKB, ITFG1, PCGF5, BLMH, CDK19, CWC27,
GNAL, SELENOK, MTMR2, OR8B2, ELF2, ZSCAN31, DGCR6L, RNF212B, TMEM150B, TBK1, JPT2, IDE, DCLRE1B, PIK3R1, CLCF1, DUSP14, IQSEC3, CWC25, SMIM22, SEPTIN12, LRP1B, SULT1A2, RTL10, GNB1L, AXIN2,
CLTC, AIFM2, TRAFD1, MFAP3L, LRIG2, CC2D1B, PLEKHG1, XKR7, EVI5, SFXN5, OR4F3, OR4F29, OR4F16, VIM, SRSF2, MFSD11, TRMT112, PRDX5, WASHC4, PPP1R3E, TSHR, CCL8, APOBEC3A_B, APOBEC3A, DLD,
MLH1, EPM2AIP1, MANBA, SPRTN, EXOC8, NEBL, TALDO1, FGF11, GSTA4, DYNLRB2, ASPSCR1, BLVRB, OR8B8, ALDOA, WDR81, KEAP1, PTGES3, OR8B4, POLR3G, FMN1, EGLN3, TEX19, OGFOD2, RFLNA, C1orf198,
RFFL, RPS8, POC5, SLC37A4, COX20, TRMT5, SLC38A6, KMT2D, EXOC4, S100A9, OSGIN1, DBF4B, IGF1, NXPE3, SACK1H, SLC41A2, FBXO4, PF4V1, TUBB, C3AR1, GRHL3, IL15, KRTAP12-1, TJP2, CLPB,
FKBP5, NUMA1, LRTOMT, EEA1, MAPRE2, PSMD1, APOC1, ZBTB20, SLC38A9, GAB3, PSMB5, NBEAL2, LSM8, PAPSS2, MR1, ANXA4, AAK1, RTCA, OR4F21, PSMC2, TRPV3, GPSM3, CASS4, DOHH, RABGGTA,
LACC1, CCDC122, MSN, TREX1, SPOPL, SLC9A9, ANXA11, AGO3, NUF2, SGK2, CLIC2, TYMSOS, ARCN1, BTN3A3, LRRFIP2, NCLN, TLN2, KCTD20, PDE4DIP, HLA-E, OR1J1, IL6, GTF2E1, MAP4, TRMT1,
SEC24C, NRDC, TTC39A, CHRDL2, ARL4A, HTR5A, RPAP3, CPEB4, SEC14L1, GSTA2, SRI, CCDC12, ACYP2, TREML4, LUC7L, RTN4RL2, PSMA3, GSTA1, P2RY6, NPC2, ISCA2, OR2F2, OXSM, NGLY1, METTL1,
PRPSAP1, ENAM, MYOT, ALDH1B1, DUSP21, RHEB, PRSS23, ZC2HC1C, ACYP1, DUSP13B, MECOM, CD84, KATNB1, NFE2L1, PSMD7, E2F6, PUM3, C1S, PPP1R15A, UBC, FERMT3, SMG6, PI4K2A, AKR1B10, ZMYND8,
FOSL1, UEVLD, RMI1, HNRNPK, MYL4, AEN, TMEM259, ANXA7, CANX, COQ8A, BCKDHB, COX16, MTRNR2L2, CD59, LARP1, HSP90AB1, AHSG, JHY, PSMD14, RASAL1, MSANTD3, VWA7, DCP1A, CNOT10, ENKUR,
ANK1, EIF4A3, TANGO2, OSBPL8, CKLF-CMTM1, CKLF, NREP, LAMC1, LMBR1, LIN54, NAA60, KLC1, SRPK1, NRG4, HOMER1, ASPM, FAM13A, PLA2G6, LUC7L2, FMC1-LUC7L2, FMC1, EMC4, BICDL1, IDH1, BAIAP2,
NR1I2, KRT6C, NHLRC2, DCLRE1A, CDC20B, TM2D2, PSMA1, ADAM9, KCNAB2, ZNF484, PRMT5, CCDC126, TNFSF9, TRIM38, PSMB6, H4C16, DNPH1, GOLGA3, TMEM209, TBCA, TCAF2, XPOT, CARD8, SPART, CELSR3,
ACVR1, DYNC1LI1, YWHAG, QSER1, MRPL35, FRMD5, SORD, ACSM4, PSMC1, H2BK1, ZNF335, MTRNR2L8, HACD1, TK2, STK40, PCYT1B, CHMP3, SLC25A51, IL15RA, MYG1, TEX50, ADPGK, INSIG2, ELAPOR1, SLC36A1,
P2RX6, CXCL13, FUT1, SEMA4C, CCDC80, KIF21A, RFESD, CPLX2, FAM219A, DNAI1, SUFU, MGST3, TFPI2, SENP7, SPATA2, OR8B12, AHSP, FKBP9, KDM2A, CHID1, GSN, CLCN3, FBXO40, POLR3E, NADK,
CHD4, ABHD4, RAB37, COQ8B, MAP2K3, CAST, CRISP1, LYSMD3, HK1, TMEM18, MAN2A2, TEAD1, SCRT1, MED13, DYSF, RBM7, C11orf71, BARHL1, ZNF655, JAML, SRGN, NOCT, STAT6, ACTR3C, C15orf61,
UBE2Z, JAKMIP3, KRT18, PSMD12, PSMC3, ZNF24, LGALS8, ANKRD40, RHBDD3, EWSR1, HMBS, BATF2, RABGAP1L, PYGL, TMEM218, SYT2, ZFP2, IKBKE, PRR7, SZT2, MED8, BRD7, MOB1B, CBX6, FAM168B,
CSF1, ABCF3, BHLHE40, STX7, MSRB1, KCNA7, CMAS, SPIDR, EEF2, EGF, ATP6V0E1, KCNN3, TUBA1C, SLC5A11, PSAP, PCYT1A, GZF1, TLR6, MREG, SMIM9, CARD6, PCBP1, SDS, SMIM3, LUZP1,
INO80, PIP4P1, GOT2, GP6, TBXAS1, GRB2, THUMPD3, SPAG9, GALNT5, BAZ2A, PPP2R2A, PRPF38A, ORC1, VCP, GABARAPL1, ATMIN, MGAT4C, CALN1, WDFY3, GTF2A1, GLUD1, PSMB1, FCRLB, WWP2, CYP19A1,
TMEM140, RUFY3, CAND1, C1orf226, ARL5A, ZNF770, STXBP3, PIAS2, KATNAL2, INTS10, OR2T10, IFIT3, UBOX5, FASTKD5, LRRC47, THOC3, SBNO1, GPRASP3, SEC61B, RREB1, ALG2, GLRA1, TCAIM, TGIF1, NUP85,
CNRIP1, OR2J3, SCPEP1, PSMD11, CHRNA6, ZFAND2A, DHRS9, TDP2, ACOT13, G3BP1, COQ6, AKAP10, OPLAH, MAP1A, TAF4B, EIF3A, UBQLN1, KRTAP2-4, SORT1, STXBP6, DNAJA3, BBS10, TNXB, PGK1, MAPK8IP2,
ATP2C1, ETV4, SMLR1, EPSTI1, DROSHA, CLIP1, WDFY2, SYT17, DST, BEND6, P3H3, HECW2, UGT2B7, TBP, SKP2, LMBRD2, MITF, UBE2L5, ODC1, FOXO3, TNPO2, TBC1D15, RIT1, MACO1, RANBP3,
CASP9, C16orf46, S100A2, POLB, CHGB, H2BC3, GABPB2, ATP2B4, ASCC1, ANAPC16, CASP14, ALKBH3, PSMA4, TMEM181, EPHA10, AKR1E2, ZFAND5, WASHC1, ANO6, SIGLEC9, JPT1, OLFM2, WWOX, TMEM217, TBC1D22B,
TMED4, MDM2, CLEC7A, CHIT1, CCSER2, NSUN3, DHFR2, KHDC4, NIBAN1, SH3TC2, DDX59, KLHL38, CPA6, ARHGEF6, KMT5A, EIF4B, SPTY2D1, POLR2J3, ANXA2R, CFAP99, TNFRSF21, PURB, COPS3, PHTF1, PADI4,
PLAGL1, COL1A2, CYP4F3, VAV3, NCOA7, MAS1L, P2RY1, CTNNA1, L1CAM, SLC3A2, BICRAL, ZNF165, NNMT, UBXN4, MACIR, MRPS18B, POMP, CCDC47, RAB18, ENOSF1, THAP7, TPD52L1, FAM110A, TMX3, LSMEM1,
CCDC102B, SLCO1B3-SLCO1B7, NCKAP1L, ZBTB38, ZNF20, SULT2B1, PSMA6, ASPA, AP1AR, TDG, ATF6B, AAAS, TTC22, TUBA1B, PPP1R14D, NHLH1, CUX1, DMTN, TEC, ALDH4A1, LEMD3, PPEF2, MT1X, AIM2, TNFRSF8,
UBR4, PISD, PHB2, NFE2L2, SIRT4, UFD1, CDC45, CCDC7, CCDC34, HNRNPH2, GLIPR1L2, PSMD3, CTNNA3, SPTBN2, CRKL, ITPKC, CLEC9A, ACCSL, PSMA5, EDEM2, FNDC3B, TRAPPC9, NUP54, SRXN1, PPIE,
PLEKHB2, CRPPA, RBM41, RPS6KC1, PLSCR3, PRC1, EPDR1, ADAR, BCAT1, PEX6, BRF2, B4GALT6, BCAS2, AGTRAP, MED16, CYB5R4, ARHGEF10, USP14, SHF, H4C12, KRT39, SLFN12, PLEKHO2, XKR9, LACTB2,
NBEAL1, IFTAP, PMS2, AIMP2, TCFL5, TBL1X, NSFL1C, FAM117A, VDAC2, PTPRS, PSME3IP1, DYNLT4, BTBD19, ZNF326, LARP4, GALNT1, RFWD3, PRR3, IKZF1, GNL1, COMMD1, CCT4, TUBA4B, TUBA4A, AP1G1,
ANKRD1, RAB21, NFATC2, SERPIND1, HEYL, NECAB3, H4C3, HEMK2, CHPF2, RBM12B, HSD17B4, TRIM27, SS18L2, GTF2F1, KEL, ARHGEF3, SNAP25, RABEP2, TCF4, ATP2A2, SUPT16H, H2BC5, EPHX1, ABCC5, ATP10D,
SEC24D, CNOT3, VCPIP1, STX16, SLC36A4, C8orf44-SGK3, BCL2L13, IL33R, TPT1, SIGLECL1, CDKL1, PPP2R5B, GALNT16, EIF2B3, SMARCC1, GOLGA7, BPIFA1, CDK7, CDK11A, GSTP1, CARHSP1, STON2, SLC30A5, DHDDS, DTD2,
PNLIP, SUCO, PTP4A2, CUL4B, ANKRD36, TMCC2, PCLO, TXNL1, LOC102724770, DNTTIP2, DGCR6, ARHGAP19, NDUFC2-KCTD14, NDUFC2, ABCA3, SND1, MRPL27, EME1, ACTR1B, SMAP2, RIN3, DNASE2B, GTPBP3, UBASH3A, TRUB2,
COQ4, CDC23, UMAD1, FAN1, RP1, OPA3, TOMM5, SLC35B2, TBC1D17, DMBX1, AKT1S1, H4C7, ANKRD39, PLTP, TMIGD3, FHL2, ADORA3, MYBPHL, EDC4, MED28, RAB6A, BLCAP, ANKRD36C, ADD2, UBE2Q1,
ATP6V1G1, AMBRA1, VRK2, NTSR2, NR1D1, SLC18B1, RNF11, H2BC4, H2AC6, HES6, BTN3A1, UBE2A, TBC1D19, SNCG, PLAA, IFT74, CCDC92B, BRMS1L, SERPINB5, M6PR, KLRG1, TTLL1, TAMM41, DHRS4L2, NMRAL1,
HMOX2, YWHAE, REX1BD, MED30, DNAJB2, THG1L, NUP107, DENR, SEPSECS, CDIP1, MRPS21, HFE, ERVH48-1, DNAJC11, ASB15, ACE2, GBP6, CD14, TMSB4X, MEIS2, HDAC4, MIA3, CD80, PCMT1, TAGAP,
HLA-DPA1, FAM228B, ATP6V0A1, AP2S1, PPP1R18, KDM3A, GCNT3, GABRR3, TSLIG1, RBBP4, PIK3R3, NRL, DCAF11, RBM27, NBN, TOMM40, BCL7C, AMT, XRCC4, TMEM167A, PIM2, BBLN, SUN1, C6orf62, ZNF222,
NFX1, HRC, GCFC2, TRIM54, SPATC1L, OR8D4, MMP9, H4C11, TMEM186, PMM2, EXOSC4, E2F3, CALHM3, PSMB7, EIF3B, HS1BP3, AP5Z1, KRT10, DCDC1, CYP3A5, ENTPD7, ARHGAP45, SLC67A1, CRTAP, APLP2,
UBE2E3, PDE4A, GCK, EIF2AK3, ZNF426, SYNPO, INTS7, DTL, FCGRT, FBXO3, P4HB, MFF, CLCC1, AATF, VILL, PSMD4, PRKAG2, HECTD1, PHF3, LY96, C1orf74, PLA2G4A, TAMALIN, PRAME, IFT88
